GLUCAGON LEVELS ORAL GLUCOSE TOLERANCE TEST (DECREMENTAL AREA UNDER THE CURVE FOR 0-30 MINUTES)
Homo sapiens, Enrichr library GWAS Catalog 2025

Set type: genes mapped to variants associated with a trait
Resource: https://www.ebi.ac.uk/gwas

Genes (9):
- GABRG2 (gamma-aminobutyric acid type A receptor subunit gamma2)
- RASGRP1 (RAS guanyl releasing protein 1)
- POU3F2 (POU class 3 homeobox 2)
- CDH7 (cadherin 7)
- MARCHF1 (membrane associated ring-CH-type finger 1)
- ERCC6L2 (ERCC excision repair 6 like 2)
- HS6ST3 (heparan sulfate 6-O-sulfotransferase 3)
- FUT8 (fucosyltransferase 8)
- CACNA1E (calcium voltage-gated channel subunit alpha1 E)
